striated muscle cell differentiation
Sus scrofa, Gene Ontology annotations

The process in which a relatively unspecialized cell acquires specialized features of a striated muscle cell; striated muscle fibers are divided by transverse bands into striations, and cardiac and voluntary muscle are types of striated muscle.

Identifier: GO:0051146
Parent terms: is a muscle cell differentiation
Child terms with annotated genes: myotube differentiation (26); striated muscle cell development (65); cardiac muscle cell differentiation (30)
Aspect: biological process
Evidence codes: IBA biological aspect of ancestor; ISS sequence or structural similarity

Genes annotated directly (4):
- POPDC1 (popeye domain cAMP effector 1): involved in, IBA
- MYOD1 (myogenic differentiation 1): involved in, ISS PMID:17028574
- POPDC2 (popeye domain cAMP effector 2): involved in, IBA
- POPDC3 (popeye domain cAMP effector 3): involved in, IBA

Further genes annotated to more specific terms (87):
ACTA1, ADAMTS15, ADAMTS5, ADGRB3, ALPK2, ALPK3, ASB2, BMP10, BMP2, CAPN3, CASQ1, CASQ2, CAV2, CD81, CD9, CFLAR, CNTNAP1, COL6A1, CSRP1, CSRP2, CSRP3, DOCK1, DOCK5, FER1L5, FLII,
FLNC, FRMD4B, GREM1, HEY2, IRX3, ISL1, ITGB1, KDM6B, KLHL40, KLHL41, KRT19, KRT8, LMOD1, LMOD2, LRRC10, MAML1, MEF2C, MESP1, MYBPC1, MYBPC2, MYBPC3, MYBPH, MYL9, MYLK3, MYMK,
MYMX, MYOCD, MYOM1, MYOM2, MYOM3, MYORG, MYOZ1, MYOZ3, MYPN, NEB, NEBL, NEURL2, NKX2-6, NPHS1, NRAP, PDGFRA, PDGFRB, PGM5, PPP3CB, PRICKLE1, PROX1, PTGFRN, RYR1, SDC1, SELENON,
SHOX2, SIK1, SIX4, SKI, TBX18, TBX5, TMOD1, TMOD2, TMOD4, TNNT1, TNNT2, WNT3A
